# Subaortic stenosis

Organism: Homo sapiens
Source: Enrichr library DisGeNET
Set type: genes associated with a disease
Resource: https://www.disgenet.org

Genes (11):
- CAV3 (caveolin 3)
- CEP57 (centrosomal protein 57)
- FGFR1 (fibroblast growth factor receptor 1)
- IFIH1 (interferon induced with helicase C domain 1)
- MYH6 (myosin heavy chain 6)
- MYH7 (myosin heavy chain 7)
- MYLK2 (myosin light chain kinase 2)
- POMC (proopiomelanocortin)
- PTPN11 (protein tyrosine phosphatase non-receptor type 11)
- TAB2 (TGF-beta activated kinase 1 (MAP3K7) binding protein 2)
- WDPCP (WD repeat containing planar cell polarity effector)
